Gene list: ES2
Species: Homo sapiens
Database: Harmonizome dataset CCLE Cell Line Gene Mutation Profiles
Set type: cell line
Association: gene-cell line associations by mutation of gene in cell line
Measurement: gene mutation by hybrid capture sequencing

Genes (116):
- CCDC170 (coiled-coil domain containing 170)
- PML (PML nuclear body scaffold)
- NUTM1 (NUT midline carcinoma family member 1)
- DYRK1A (dual specificity tyrosine phosphorylation regulated kinase 1A)
- ETV1 (ETS variant transcription factor 1)
- TNRC6B (trinucleotide repeat containing adaptor 6B)
- PAX3 (paired box 3)
- DDX10 (DEAD-box helicase 10)
- MAF (MAF bZIP transcription factor)
- PIK3C2G (phosphatidylinositol-4-phosphate 3-kinase catalytic subunit type 2 gamma)
- NEK6 (NIMA related kinase 6)
- FGFR4 (fibroblast growth factor receptor 4)
- SRPK2 (SRSF protein kinase 2)
- CXCR2 (C-X-C motif chemokine receptor 2)
- CEP43 (centrosomal protein 43)
- UNC13C (unc-13 homolog C)
- HNF1A (HNF1 homeobox A)
- TLX3 (T cell leukemia homeobox 3)
- HIF1A (hypoxia inducible factor 1 subunit alpha)
- NR1H2 (nuclear receptor subfamily 1 group H member 2)
- CDK11B (cyclin dependent kinase 11B)
- GUCY2C (guanylate cyclase 2C)
- ITGB1 (integrin subunit beta 1)
- KLK7 (kallikrein related peptidase 7)
- ADAM28 (ADAM metallopeptidase domain 28)
- CSNK1G3 (casein kinase 1 gamma 3)
- FN1 (fibronectin 1)
- CLTCL1 (clathrin heavy chain like 1)
- AR (androgen receptor)
- AGAP2-AS1 (AGAP2 antisense RNA 1)
- ADCK5 (aarF domain containing kinase 5)
- LRP6 (LDL receptor related protein 6)
- HSF1 (heat shock transcription factor 1)
- CAMK2A (calcium/calmodulin dependent protein kinase II alpha)
- TMEM123 (transmembrane protein 123)
- NUP214 (nucleoporin 214)
- NCAM1 (neural cell adhesion molecule 1)
- NEK3 (NIMA related kinase 3)
- COQ8A (coenzyme Q8A)
- PKHD1 (PKHD1 ciliary IPT domain containing fibrocystin/polyductin)
- EDN1 (endothelin 1)
- KCNH2 (potassium voltage-gated channel subfamily H member 2)
- ASTN1 (astrotactin 1)
- VEGFA (vascular endothelial growth factor A)
- TEC (tec protein tyrosine kinase)
- AKAP9 (A-kinase anchoring protein 9)
- FLI1 (Fli-1 proto-oncogene, ETS transcription factor)
- NPAP1 (nuclear pore associated protein 1)
- RASGRF2 (Ras protein specific guanine nucleotide releasing factor 2)
- SLC6A8 (solute carrier family 6 member 8)
- TEK (TEK receptor tyrosine kinase)
- STK31 (serine/threonine kinase 31)
- CACNB2 (calcium voltage-gated channel auxiliary subunit beta 2)
- TYRO3 (TYRO3 protein tyrosine kinase)
- NFIA (nuclear factor I A)
- NOVA1 (NOVA alternative splicing regulator 1)
- TTN (titin)
- AAK1 (AP2 associated kinase 1)
- CDK18 (cyclin dependent kinase 18)
- RECQL4 (RecQ like helicase 4)
- MAML3 (mastermind like transcriptional coactivator 3)
- MMP1 (matrix metallopeptidase 1)
- SPEN (spen family transcriptional repressor)
- EPHA6 (EPH receptor A6)
- MLLT3 (MLLT3 super elongation complex subunit)
- CTBP1 (C-terminal binding protein 1)
- TENM1 (teneurin transmembrane protein 1)
- CDK4 (cyclin dependent kinase 4)
- RAPGEF2 (Rap guanine nucleotide exchange factor 2)
- IDH1 (isocitrate dehydrogenase (NADP(+)) 1)
- VEGFC (vascular endothelial growth factor C)
- ITPR2 (inositol 1,4,5-trisphosphate receptor type 2)
- HDAC6 (histone deacetylase 6)
- DNAH8 (dynein axonemal heavy chain 8)
- SEPTIN9 (septin 9)
- MAP4K4 (mitogen-activated protein kinase kinase kinase kinase 4)
- AURKC (aurora kinase C)
- AIFM3 (AIF family member 3)
- ATRX (ATRX chromatin remodeler)
- FANCA (FA complementation group A)
- AKAP12 (A-kinase anchoring protein 12)
- CREBBP (CREB binding lysine acetyltransferase)
- ILK (integrin linked kinase)
- TTBK1 (tau tubulin kinase 1)
- CNTN6 (contactin 6)
- BRAF (B-Raf proto-oncogene, serine/threonine kinase)
- STYK1 (STY kinase 1)
- CTBP2 (C-terminal binding protein 2)
- MAP4K3 (mitogen-activated protein kinase kinase kinase kinase 3)
- MAP3K1 (mitogen-activated protein kinase kinase kinase 1)
- ROR2 (ROR family WNT receptor 2)
- MPL (MPL proto-oncogene, thrombopoietin receptor)
- GRIA3 (glutamate ionotropic receptor AMPA type subunit 3)
- SS18 (SS18 subunit of BAF chromatin remodeling complex)
- MSH3 (mutS homolog 3)
- MAP2K1 (mitogen-activated protein kinase kinase 1)
- MAPKAPK3 (MAPK activated protein kinase 3)
- CIT (citron rho-interacting serine/threonine kinase)
- TGFB2 (transforming growth factor beta 2)
- KAT6A (lysine acetyltransferase 6A)
- FGFR3 (fibroblast growth factor receptor 3)
- SEPTIN6 (septin 6)
- TP53 (tumor protein p53)
- PHKG2 (phosphorylase kinase catalytic subunit gamma 2)
- ADAMTS20 (ADAM metallopeptidase with thrombospondin type 1 motif 20)
- TEX14 (testis expressed 14, intercellular bridge forming factor)
- ADAM17 (ADAM metallopeptidase domain 17)
- PRKCG (protein kinase C gamma)
- NCOA3 (nuclear receptor coactivator 3)
- MYLK (myosin light chain kinase)
- PRKDC (protein kinase, DNA-activated, catalytic subunit)
- HIPK3 (homeodomain interacting protein kinase 3)
- TRRAP (transformation/transcription domain associated protein)
- RICTOR (RPTOR independent companion of MTOR complex 2)
- FMN2 (formin 2)
- P4HB (prolyl 4-hydroxylase subunit beta)
